Gene list: PMC8554124-DataSheet9.XLSX-Top 20 up-TF
Species: Homo sapiens
Database: Enrichr library Rummagene signatures
Study: PMC8554124
Set type: gene sets mined from supplementary tables of open-access papers
Resource: https://rummagene.com/

Labelled up (20):
- BCL6 (BCL6 transcription repressor)
- CREBBP (CREB binding lysine acetyltransferase)
- CUX1 (cut like homeobox 1)
- FOSL2 (FOS like 2, AP-1 transcription factor subunit)
- FOXO1 (forkhead box O1)
- FOXO3 (forkhead box O3)
- FOXP1 (forkhead box P1)
- GLI2 (GLI family zinc finger 2)
- KLF15 (KLF transcription factor 15)
- MAF (MAF bZIP transcription factor)
- MAFF (MAF bZIP transcription factor F)
- NFIA (nuclear factor I A)
- NFIC (nuclear factor I C)
- POU3F2 (POU class 3 homeobox 2)
- RFX3 (regulatory factor X3)
- RXRA (retinoid X receptor alpha)
- TCF12 (transcription factor 12)
- TCF3 (transcription factor 3)
- TCF4 (transcription factor 4)
- ZBTB16 (zinc finger and BTB domain containing 16)
